translation elongation factor activity (GO:0003746)
Saccharomyces cerevisiae, YeastEnrichr library GO Molecular Function 2018

Set type: genes annotated to a Gene Ontology molecular function

Genes (14):
- ANB1 (translation elongation factor eIF-5A)
- EFT1 (elongation factor 2)
- EFT2 (elongation factor 2)
- HBS1 (ribosome dissociation factor GTPase HBS1)
- HEF3 (translation elongation factor EF-3)
- HYP2 (translation elongation factor eIF-5A)
- MEF1 (Mef1p)
- MEF2 (mitochondrial elongation factor MEF2)
- SKI7 (Ski7p)
- TEF1 (translation elongation factor EF-1 alpha)
- TEF2 (translation elongation factor EF-1 alpha)
- TEF4 (translation elongation factor EF1B gamma)
- TUF1 (translation elongation factor Tu)
- YEF3 (translation elongation factor EF-3)
